microRNA set: RPL22
Species: Homo sapiens
Database: miEAA, miRTarBase mature

microRNAs (34):
- hsa-miR-140-3p
- hsa-miR-193b-3p
- hsa-miR-197-3p
- hsa-miR-210-3p
- hsa-miR-216b-3p
- hsa-miR-23b-3p
- hsa-miR-29a-3p
- hsa-miR-29b-3p
- hsa-miR-29c-3p
- hsa-miR-3117-3p
- hsa-miR-3169
- hsa-miR-33a-3p
- hsa-miR-3660
- hsa-miR-3663-3p
- hsa-miR-4300
- hsa-miR-4506
- hsa-miR-4526
- hsa-miR-4661-3p
- hsa-miR-4704-3p
- hsa-miR-4740-5p
- hsa-miR-4759
- hsa-miR-505-5p
- hsa-miR-5591-5p
- hsa-miR-6090
- hsa-miR-6501-3p
- hsa-miR-6726-5p
- hsa-miR-6827-5p
- hsa-miR-6857-3p
- hsa-miR-6871-5p
- hsa-miR-8083
- hsa-miR-877-3p
- hsa-miR-888-3p
- hsa-miR-920
- hsa-miR-92a-3p
